peroxisomal matrix (GO:0005782)
Rattus norvegicus, miEAA, GO Annotations indirect mature

microRNAs (1):
rno-miR-1-3p
